Compound: clifutinib
Species: Homo sapiens
Database: Probes & Drugs

Targets (7):
- CSF1R (colony stimulating factor 1 receptor): biochemical pActivity 6.88
- DDR2 (discoidin domain receptor tyrosine kinase 2): biochemical pActivity 6.38
- FLT3 (fms related receptor tyrosine kinase 3): inhibitor; biochemical pActivity 7.82
- KIT (KIT proto-oncogene, receptor tyrosine kinase): biochemical pActivity 6.15
- PDGFRA (platelet derived growth factor receptor alpha): biochemical pActivity 7.03
- PDGFRB (platelet derived growth factor receptor beta): biochemical pActivity 5.79
- RET (ret proto-oncogene): biochemical pActivity 6.92
